# adenylate cyclase-activating G protein-coupled cAMP receptor signaling pathway

Organism: Mus musculus
Source: Gene Ontology annotations
Aspect: biological process
Evidence codes: ISO sequence orthology

An adenylate cyclase-activating G protein-coupled receptor signaling pathway initiated by extracellular cAMP binding to its receptor on the surface of the target cell, and ending with the regulation of a downstream cellular process.

Genes annotated directly (4):
- Casr (calcium-sensing receptor): acts upstream of or within, ISO
- Gnaq (guanine nucleotide binding protein, alpha q polypeptide): acts upstream of or within, ISO
- Pthlh (parathyroid hormone-like peptide): involved in, ISO
- Plcb3 (phospholipase C, beta 3): acts upstream of or within, ISO

Identifier: GO:0140582
Synonyms: extracellular cAMP signaling pathway
Parent terms: is a adenylate cyclase-activating G protein-coupled receptor signaling pathway
